# pyrimidine ribonucleosides degradation

Organism: Homo sapiens
Source: Biocyc, Enrichment Map gene sets

Genes (3):
- CDA (cytidine deaminase)
- UPP1 (uridine phosphorylase 1)
- UPP2 (uridine phosphorylase 2)

Identifier: PWY0-1295
